# Mild proteinuria

Organism: Homo sapiens
Source: Human Phenotype Ontology gene annotations

Mildly increased levels of protein in the urine (150-500 mg per day in adults).

Genes with this phenotype in their diseases (7):
- VPS50 (VPS50 subunit of EARP/GARPII complex): neurodevelopmental disorder with microcephaly, seizures, and neonatal cholestasis (OMIM:619685, 1/2)
- KARS1 (lysyl-tRNA synthetase 1): leukoencephalopathy, progressive, infantile-onset, with or without deafness (OMIM:619147, 1/1)
- SLC22A12 (solute carrier family 22 member 12): Hereditary renal hypouricemia (ORPHA:94088, occasional)
- SLC2A9 (solute carrier family 2 member 9): Hereditary renal hypouricemia (ORPHA:94088, occasional)
- PAX2 (paired box 2): renal coloboma syndrome (OMIM:120330, 3/4)
- WDR19 (WD repeat domain 19): nephronophthisis 13 (OMIM:614377, 1/4)
- DKC1 (dyskerin pseudouridine synthase 1): Cataracts, Hearing Impairment, Nephrotic Syndrome, and Enterocolitis 1 (OMIM:301108, 1/15)

Identifier: HP:0012595
Parent terms: is a Proteinuria
